Organism: Homo sapiens
Source: Enrichr library Enrichr Users Contributed Lists 2020
Set type: gene lists contributed by users
Resource: https://maayanlab.cloud/Enrichr

Genes (215):
ABCA8 ACACB ACTA2 ACTG2 ADRB2 AGR2 ALDH1A3 AMIGO2 ANXA1 APOD ARHGEF40 ARL4C ASPN ATF3 ATP6V0A4 BBOX1 BDH2 BGN BTAF1 CAPN6 CAV2 CD59 CEP55 CERS6 CFD
CLDN8 CLU COL11A1 COL1A1 COL1A2 COL3A1 COL5A1 COL5A2 COQ8A COX7A1 CRABP1 CRYAB CSRP1 CTIF CX3CL1 CX3CR1 CXCL1 CXCL13 CXCL2 CXCL3 DEFB1 DEPTOR DKK3 DMD DST
DUSP1 DUSP6 EEF2 EFEMP1 EFNA5 EGF ELF5 ENPP2 ESD F3 FAXDC2 FGFR2 FGFR3 FHL1 FN1 FOLR1 FOS FOSB FOXC1 FZD7 GABRP GBP1 GBP2 GBP3 GHR
GPM6B GPRC5A GRB14 GSTA1 GSTA2 GSTA3 GSTA5 HADH ID4 IER2 IGHA1 IGHA2 IGHM IGKC IGLC7 IRS2 ITPR2 JCHAIN JUN KCTD12 KIF1B KIT KLF5 KRT14 KRT15
KRT17 KRT23 KRT5 KRT6A KRT6B KRT6C LEF1 LHFPL2 LRIG1 LRRC15 LTF LUZP1 LY75 LY75-CD302 MAFF MBNL2 MDN1 MFGE8 MGP MLLT11 MMP7 MPZL1 MYH11 MYLK N4BP2L1
NAT1 NAT2 NCALD NDRG2 NDUFC2 NDUFC2-KCTD14 NFASC NFIB NTRK2 NXN OLFM4 OXTR PADI2 PDE4B PDLIM4 PEG10 PER2 PHLPP1 POSTN POU2AF1 PPL PPP1CB PRNP PROM1 PTHLH
PTN PTPRK PXDC1 RARRES1 RASL10A RCAN1 RCBTB2 RGCC RGS1 RGS2 RND3 ROPN1 ROPN1B RPL18 RPL29 RPS19 RPS5 RPS9 RRM2 SAA1 SAA2 SAA4 SCD SCGB2A1 SCGB2A2
SDC4 SFRP1 SH3YL1 SIK1 SLC34A2 SLC6A14 SLPI SMC5 SOX10 SPARC SPRY2 ST13 ST13P4 ST13P5 STAT1 SULF1 SYNCRIP SYNM TACSTD2 TAGLN TCF7L2 TF TFAP2C THBS2 TLE4
TM4SF1 TMT1A TNFAIP2 TNFAIP6 TNS1 TP63 TRIM2 TSC22D1 TUBGCP3 UBE2J1 VCAN WFDC2 WLS YPEL5 ZFP36L2

Set: breastup, dataset: 698c26c196e0418ead750b35d457e710
